GO term: aconitate hydratase activity
Species: Saccharomyces cerevisiae S288C
Database: Gene Ontology annotations
Description: Catalysis of the reaction: citrate = isocitrate. The reaction occurs in two steps: (1) citrate = cis-aconitate + H2O, (2) cis-aconitate + H2O = isocitrate. This reaction is the interconversion of citrate and isocitrate via the labile, enzyme-bound intermediate cis-aconitate. Water is removed from one part of the citrate molecule and added back to a different atom to form isocitrate.
Identifier: GO:0003994
Synonyms: aconitase activity
Parent terms: is a hydro-lyase activity
Aspect: molecular function
Evidence codes: IBA biological aspect of ancestor; IDA direct assay; IEA electronic annotation; IMP mutant phenotype; ISS sequence or structural similarity; RCA reviewed computational analysis

Genes annotated directly (2):
- ACO2 (aconitate hydratase ACO2): enables, IEA; IBA; RCA (part of glyoxylate cycle; occurs in cytosol; has input citrate(3-); has output water; has output cis-aconitate(3-)); RCA (part of primary metabolic process; occurs in cytosol; has input citrate(3-); has output water; has output cis-aconitate(3-)); 2 more
- ACO1 (aconitate hydratase ACO1): enables, IDA PMID:1972545; IMP PMID:1972545; IEA; IBA; 6 more
